Gene set: Hedgehog signaling complex
Species: Homo sapiens
Database: Enrichr library Jensen COMPARTMENTS
Set type: proteins located in a subcellular compartment
Resource: http://compartments.jensenlab.org/

Genes (125):
MUC6 LAMC1 GLI3 ACKR5 WNT8A WIF1 TMEM216 BBS2 IFT88 RORA HDAC6 IHH BACE2 HSCB WNT11 SNRPB CIMAP3 WNT9B PBX1 TUB DAB2 DYNC2I2 HSP90AA1 CTBP2 ST13
RECK DYNC2H1 INPP5B IFT25 RAB23 HOXB1 SCAP PTCH1 TCTN1 FOXJ1 WNT3 IGFBP6 AEBP1 WNT5B HYLS1 LAMA1 SAP18 DYNLL1 TULP3 CC2D2A WNT10B GPR161 E2F4 WNT7B NRP2
ARL6 ATF6B IFT70B WNT8B IFT172 ADCY3 GLI1 CBX8 BBS5 WNT16 IFT27 BAG1 INPP5E SUFU ABCB4 FRZB FGF8 SEC23A GDF1 PKD1L1 IFT46 SHH HSPA8 C2CD3 WNT10A
IFT81 BCL2 TBX5 EVC2 ZNF431 COL5A2 WNT2B GZMM NDUFAB1 WNT4 IFT56 ZIC1 KIF3A B9D1 UBE2N CILK1 DHH UBE2D1 INVS GAS1 PKD2L1 SOX6 TSHZ2 UBE2V1 PEDS1
EVC WNT7A FOXF2 CEP290 IFT38 KIAA0586 PKD2L2 STIL HSPA4 CBX4 OFD1 ARL13B KIF7 LZTFL1 WNT6 STUB1 GLI2 WDR35 TMEM67 DNAJB7 CREB3L2 ZNF750 KIF27 TTLL6 WNT9A
